Organism: Gallus gallus
Source: Gene Ontology annotations
Aspect: biological process
Evidence codes: IEA electronic annotation

Genes annotated directly (1):
- SH2B3 (SH2B adaptor protein 3): involved in, IEA

GO term: cellular response to interleukin-3
Any process that results in a change in state or activity of a cell (in terms of movement, secretion, enzyme production, gene expression, etc.) as a result of an interleukin-3 stimulus.
Identifier: GO:0036016
Synonyms: cellular response to IL-3
Parent terms: is a response to interleukin-3; is a cellular response to cytokine stimulus
